Organism: Dictyostelium discoideum
Source: Gene Ontology annotations
Aspect: biological process
Evidence codes: IBA biological aspect of ancestor

Genes annotated directly: involved in, IBA (7):
- dstB (signal transducer and activator of transcription family protein)
- dstD (signal transducer and activator of transcription family protein)
- DDB_G0279767 (hypothetical protein)
- dstA (signal transducer and activator of transcription family protein)
- dstC (signal transducer and activator of transcription family protein)
- DDB_G0293846 (hypothetical protein)
- DDB_G0290073 (hypothetical protein)

GO term: cell surface receptor signaling pathway via JAK-STAT
A cell surface receptor signaling pathway in which ligand binding causes the receptor to dimerize, bringing the receptor-associated JAKs into close proximity. The JAKs then phosphorylate and activate each other on tyrosine residues.This leads to the activation of associated STAT protein, causing the STATs to dissociate from the receptor, translocate to the nucleus. The pathway ends with regulation of target gene expression by STAT proteins.
Identifier: GO:0007259
Synonyms: JAK-STAT signal transduction; receptor signaling pathway via JAK-STAT
Parent terms: is a cell surface receptor signaling pathway via STAT
